cAMP catabolic process
Candida dubliniensis CD36, Gene Ontology annotations

The chemical reactions and pathways resulting in the breakdown of the nucleotide cAMP (cyclic AMP, adenosine 3',5'-cyclophosphate).

Identifier: GO:0006198
Synonyms: 3',5' cAMP catabolic process; 3',5' cAMP catabolism; 3',5'-cAMP catabolic process; 3',5'-cAMP catabolism; adenosine 3',5'-cyclophosphate catabolic process; adenosine 3',5'-cyclophosphate catabolism
Parent terms: is a purine ribonucleotide catabolic process; is a cyclic nucleotide catabolic process; is a cAMP metabolic process
Aspect: biological process
Evidence codes: IEA electronic annotation

Genes annotated directly (1):
- PDE1 (3',5'-cyclic-nucleotide phosphodiesterase PDE1): acts upstream of or within, IEA
